Organism: Homo sapiens
Source: Harmonizome dataset HuGE Navigator Gene-Phenotype Associations
Set type: phenotype
Association: gene-phenotype associations by automated GWAS curation
Measurement: genetic association by text-mining

Genes (23):
ATXN2 C9orf72 CHRNA3 CHRNA4 CHRNB4 CYP2D6 CYP2E1 GRN GSTM1 GSTP1 GSTT1 MT-TL1 MYH7 NAT1 NAT2 NEFH NIPA1 PVR SMN1 SMN2 SOD1 SPG7 TMEM106B

Set: Motor Neuron Disease
A neurodegenerative disease that is located_in the motor neurones. (Human Disease Ontology, DOID_231)
